Relations of Homo sapiens NPC1 in curated interaction databases, through Pathway Commons

NPC1 interacts with ABCB6 (BioGRID) [PMID 33144569]; ABCG2 (BioGRID) [PMID 33144569]; ABHD17B (BioGRID) [PMID 33144569]; ABLIM1 (BioGRID) [PMID 33144569]; ACP2 (BioGRID) [PMID 33144569]; ACTN1 (BioGRID) [PMID 33144569]; ACTR2 (BioGRID) [PMID 33144569]; ACTR3 (BioGRID) [PMID 33144569]; AGO2 (BioGRID) [PMID 33144569]; AGTRAP (BioGRID) [PMID 33144569]; ALDH3A2 (BioGRID) [PMID 33144569]; ALPP (BioGRID) [PMID 33144569]; AMFR (BioGRID) [PMID 33144569]; AP1B1 (BioGRID) [PMID 33144569]; AP1G1 (BioGRID) [PMID 33144569]; AP1M1 (BioGRID) [PMID 33144569]; AP2A2 (BioGRID) [PMID 33144569]; AP2M1 (BioGRID) [PMID 33144569]; APMAP (BioGRID) [PMID 33144569]; APOO (BioGRID) [PMID 33144569]; ARF4 (BioGRID) [PMID 33144569]; ARL8A (BioGRID) [PMID 33144569]; ARL8B (BioGRID) [PMID 33144569]; ARPC1B (BioGRID) [PMID 33144569]; ARPC2 (BioGRID) [PMID 33144569].
NPC1 interacts with ARPC4 (BioGRID) [PMID 33144569]; ARPC5L (BioGRID) [PMID 33144569]; ASPH (BioGRID) [PMID 33144569]; ATAD3A (BioGRID) [PMID 33144569]; ATP11A (BioGRID) [PMID 33144569]; ATP11C (BioGRID) [PMID 33144569]; ATP1A1 (BioGRID) [PMID 33144569]; ATP1B1 (BioGRID) [PMID 33144569]; ATP1B3 (BioGRID) [PMID 33144569]; ATP2A2 (BioGRID) [PMID 33144569]; ATP2C1 (BioGRID) [PMID 33144569]; ATP6AP1 (BioGRID) [PMID 33144569]; ATP6V0A1 (BioGRID) [PMID 33144569]; ATP6V0A2 (BioGRID) [PMID 33144569]; ATP6V0A4 (BioGRID) [PMID 33144569]; ATP6V0C (BioGRID) [PMID 33144569]; ATP6V0D1 (BioGRID) [PMID 33144569]; ATP6V1A (BioGRID) [PMID 33144569]; ATP6V1B2 (BioGRID) [PMID 33144569]; ATP6V1E1 (BioGRID) [PMID 33144569]; ATP6V1G1 (BioGRID) [PMID 33144569]; ATP7B (BioGRID) [PMID 33144569]; AUP1 (BioGRID) [PMID 33144569]; B3GALT4 (BioGRID) [PMID 33961781]; B3GAT3 (BioGRID) [PMID 33144569].
NPC1 interacts with B4GALT1 (BioGRID) [PMID 33144569]; BACE2 (BioGRID) [PMID 33144569]; BRI3BP (BioGRID) [PMID 33144569]; BSG (BioGRID) [PMID 33144569]; BUB3 (BioGRID) [PMID 33144569]; BUD31 (IntAct/BioGRID) [PMID 28298427]; C15orf32 (BioGRID) [PMID 33961781]; C5AR1 (BioGRID) [PMID 33961781]; CANX (BioGRID) [PMID 35271311]; CAPZA1 (BioGRID) [PMID 33144569]; CAV1 (IntAct) [PMID 25285302]; CCDC32 (BioGRID) [PMID 33144569]; CCDC47 (BioGRID) [PMID 33144569]; CD44 (BioGRID) [PMID 33144569]; CD55 (BioGRID) [PMID 33144569]; CD70 (BioGRID) [PMID 33144569]; CDC42 (BioGRID) [PMID 31871319]; CDKAL1 (BioGRID) [PMID 33144569]; CFTR (IntAct) [PMID 26618866]; CKAP4 (BioGRID) [PMID 33144569]; CLCC1 (BioGRID) [PMID 33144569]; CLCN7 (BioGRID) [PMID 33144569]; CLGN (BioGRID) [PMID 33961781]; CLN3 (BioGRID) [PMID 33144569]; CLPTM1 (BioGRID) [PMID 33144569].
NPC1 interacts with CLPTM1L (BioGRID) [PMID 33144569]; CLTA (BioGRID) [PMID 33144569]; CLTB (BioGRID) [PMID 33144569]; CNGA4 (BioGRID) [PMID 33961781]; CORO1C (BioGRID) [PMID 33144569]; COX6C (BioGRID) [PMID 33144569]; CPNE5 (BioGRID) [PMID 33144569]; CPT1A (BioGRID) [PMID 33144569]; CS (BioGRID) [PMID 33144569]; CSNK2A1 (BioGRID) [PMID 33144569]; CUL1 (BioGRID) [PMID 33144569]; CYB5R3 (BioGRID) [PMID 33144569]; CYP51A1 (BioGRID) [PMID 33144569]; DAGLB (BioGRID) [PMID 33144569]; DDOST (BioGRID) [PMID 33144569]; DERL2 (BioGRID) [PMID 33144569]; DHCR24 (BioGRID) [PMID 33144569]; DHFR2 (BioGRID) [PMID 34079125]; DNAJB12 (BioGRID) [PMID 33144569]; DNAJB14 (BioGRID) [PMID 33144569]; DNAJC16 (BioGRID) [PMID 33144569]; DNAJC5 (BioGRID) [PMID 33144569]; DSG2 (BioGRID) [PMID 33144569]; DYRK1A (IntAct) [PMID 35914814]; ECEL1 (BioGRID) [PMID 33144569].
NPC1 interacts with EDEM1 (BioGRID) [PMID 32423001]; EMC1 (BioGRID) [PMID 33144569]; EMC2 (BioGRID) [PMID 33144569]; EMC7 (BioGRID) [PMID 33144569]; EMD (BioGRID) [PMID 33144569]; EPHX1 (BioGRID) [PMID 33144569]; ERGIC1 (BioGRID) [PMID 33144569]; ERLEC1 (BioGRID) [PMID 33144569]; ERLIN2 (BioGRID) [PMID 33144569]; ERP44 (BioGRID) [PMID 33144569]; ESYT1 (BioGRID) [PMID 33144569]; ESYT2 (BioGRID) [PMID 33144569]; FAF2 (BioGRID) [PMID 33144569]; FAM20B (BioGRID) [PMID 33144569]; FBXO2 (BioGRID) [PMID 33961781]; FBXO6 (BioGRID) [PMID 22268729, 32409323, 33961781]; FLOT1 (BioGRID) [PMID 33144569]; FLOT2 (BioGRID) [PMID 33144569]; FPR2 (BioGRID) [PMID 33961781]; FYN (BioGRID) [PMID 33144569]; GABARAPL2 (BioGRID) [PMID 33144569]; GALNT2 (BioGRID) [PMID 33144569]; GALNT7 (BioGRID) [PMID 33144569]; GCN1 (BioGRID) [PMID 33144569]; GDE1 (BioGRID) [PMID 33144569].
NPC1 interacts with GHDC (BioGRID) [PMID 33144569]; GJD3 (BioGRID) [PMID 34079125]; GNAI2 (BioGRID) [PMID 33144569]; GNAI3 (BioGRID) [PMID 33144569]; GNAS (BioGRID) [PMID 33144569]; GNB4 (BioGRID) [PMID 33144569]; GP9 (BioGRID) [PMID 33961781]; GPR35 (IntAct/BioGRID) [PMID 28298427]; GPRC5A (BioGRID) [PMID 33144569]; GPRC5C (BioGRID) [PMID 33144569]; GPX8 (BioGRID) [PMID 33144569]; GRAMD1A (BioGRID) [PMID 33144569]; HACD3 (BioGRID) [PMID 33144569]; HDAC2 (BioGRID) [PMID 33144569]; HGSNAT (BioGRID) [PMID 33144569]; HLA-A (BioGRID) [PMID 33144569]; HLA-C (BioGRID) [PMID 33144569]; HLA-DRB1 (BioGRID) [PMID 33961781]; HMOX1 (BioGRID) [PMID 33144569]; HNF4A (BIND) [PMID 14988562]; HSCB (IntAct/BioGRID) [PMID 28380382]; HSPA8 (BioGRID) [PMID 32687490]; IGF2R (BioGRID) [PMID 33144569]; IL17RC (IntAct/BioGRID) [PMID 28514442]; ITGB1 (BioGRID) [PMID 33144569].
NPC1 interacts with ITPRIPL2 (BioGRID) [PMID 33144569]; L1CAM (BioGRID) [PMID 33144569]; LAMP1 (BioGRID) [PMID 35271311]; LAMP2 (BioGRID) [PMID 33144569, 34079125]; LAMTOR1 (BioGRID) [PMID 33144569, 34079125]; LAMTOR2 (BioGRID) [PMID 33144569]; LAMTOR3 (BioGRID) [PMID 33144569]; LGALS1 (BioGRID) [PMID 33961781]; LGALS8 (BioGRID) [PMID 26186194, 33961781]; LGALS9 (BioGRID) [PMID 31995728]; LGR4 (BioGRID) [PMID 24639526]; LIMA1 (BioGRID) [PMID 33144569]; LMAN2 (BioGRID) [PMID 33144569]; LMAN2L (BioGRID) [PMID 33144569]; LMBR1L (BioGRID) [PMID 31073040]; LMNA (BioGRID) [PMID 32344865]; LNPEP (BioGRID) [PMID 33144569]; LPAR2 (BioGRID) [PMID 33961781]; LRP6 (BioGRID) [PMID 18948618]; LRRFIP2 (BioGRID) [PMID 33144569]; LY6K (BioGRID) [PMID 33144569]; MAGT1 (BioGRID) [PMID 33144569]; MAP1LC3B2 (BioGRID) [PMID 33144569]; MBOAT7 (BioGRID) [PMID 33144569]; MC4R (IntAct/BioGRID) [PMID 28298427].
NPC1 interacts with MCAM (BioGRID) [PMID 33144569]; MFSD12 (BioGRID) [PMID 33144569]; MLEC (BioGRID) [PMID 33144569]; MPDU1 (BioGRID) [PMID 33144569]; MRPS28 (BioGRID) [PMID 22939629]; MTDH (BioGRID) [PMID 22199357]; MYH10 (BioGRID) [PMID 33144569]; MYL9 (BioGRID) [PMID 33144569]; MYO1B (BioGRID) [PMID 33144569]; MYO1C (BioGRID) [PMID 33144569]; MYOF (BioGRID) [PMID 33144569]; NCBP1 (BioGRID) [PMID 33144569]; NCEH1 (BioGRID) [PMID 33961781]; NCSTN (BioGRID) [PMID 33144569]; NDUFA9 (BioGRID) [PMID 33144569]; NEDD4 (BioGRID) [PMID 33144569]; NEDD4L (BioGRID) [PMID 33144569]; NIPSNAP2 (BioGRID) [PMID 33144569]; NPC2 (IntAct) [PMID 19563754, 20674861, 27238017, 27551080]; NR1I3 (BioGRID) [PMID 33144569]; NUFIP2 (BioGRID) [PMID 33144569]; OR10H1 (BioGRID) [PMID 33961781]; OSBPL5 (BioGRID) [PMID 21220512]; P2RY8 (BioGRID) [PMID 33961781]; PARP16 (BioGRID) [PMID 33144569].
NPC1 interacts with PGRMC1 (BioGRID) [PMID 33144569]; PGRMC2 (BioGRID) [PMID 33144569]; PHLDA2 (BioGRID) [PMID 33144569]; PI4K2A (BioGRID) [PMID 33144569]; PIGG (BioGRID) [PMID 33144569]; PIGQ (BioGRID) [PMID 33144569]; PIP4P1 (BioGRID) [PMID 33144569]; PLD1 (BioGRID) [PMID 33144569]; PLEKHA4 (BioGRID) [PMID 31091453]; PLEKHH3 (BioGRID) [PMID 33144569]; PNKD (BioGRID) [PMID 33144569]; PNP (BioGRID) [PMID 33144569]; PON2 (BioGRID) [PMID 33144569, 33961781]; POR (BioGRID) [PMID 33144569]; PPP1CB (BioGRID) [PMID 33144569]; PSMA5 (BioGRID) [PMID 33144569]; PSMC3 (BioGRID) [PMID 33144569]; PTPRK (IntAct/BioGRID) [PMID 26186194, 28514442, 33961781]; RAB12 (BioGRID) [PMID 33144569]; RAB14 (BioGRID) [PMID 33144569]; RAB18 (BioGRID) [PMID 33144569]; RAB1A (BioGRID) [PMID 33144569]; RAB1B (BioGRID) [PMID 33144569]; RAB20 (BioGRID) [PMID 33144569]; RAB22A (BioGRID) [PMID 33144569].
NPC1 interacts with RAB2A (BioGRID) [PMID 33144569]; RAB32 (BioGRID) [PMID 33144569]; RAB34 (BioGRID) [PMID 33144569]; RAB4A (BioGRID) [PMID 33144569]; RAB5C (BioGRID) [PMID 33144569]; RAB6A (BioGRID) [PMID 33144569]; RAB7A (BioGRID) [PMID 33144569, 34432599]; RAB9A (BioGRID) [PMID 33144569, 34079125]; RALA (BioGRID) [PMID 33144569]; RAP2B (BioGRID) [PMID 33144569]; RBBP4 (BioGRID) [PMID 33144569]; RBM8A (BioGRID) [PMID 33144569]; RER1 (BioGRID) [PMID 33144569]; RETSAT (BioGRID) [PMID 33144569]; RHOA (BioGRID) [PMID 31871319]; RIGI (BioGRID) [PMID 32513696]; RNF13 (BioGRID) [PMID 33144569]; RNH1 (BioGRID) [PMID 33144569]; RPL22L1 (BioGRID) [PMID 33144569]; RPN1 (BioGRID) [PMID 34079125]; RPN2 (BioGRID) [PMID 33144569]; RRAS (BioGRID) [PMID 33144569]; RTN4 (BioGRID) [PMID 33144569]; S1PR4 (BioGRID) [PMID 33961781]; SCAMP1 (BioGRID) [PMID 33144569].
NPC1 interacts with SCAMP3 (BioGRID) [PMID 33144569]; SCARB1 (BioGRID) [PMID 33144569]; SCARB2 (BioGRID) [PMID 33144569]; SDCBP (BioGRID) [PMID 33144569]; SDF2L1 (BioGRID) [PMID 33144569]; SEC22B (BioGRID) [PMID 33144569]; SEC23A (BioGRID) [PMID 33144569]; SEL1L (BioGRID) [PMID 33144569]; SELENOT (BioGRID) [PMID 33144569]; SIGLECL1 (BioGRID) [PMID 33961781]; SIGMAR1 (BioGRID) [PMID 33144569, 33961781]; SLC12A9 (BioGRID) [PMID 33144569]; SLC16A1 (BioGRID) [PMID 33144569]; SLC16A3 (BioGRID) [PMID 33144569]; SLC1A5 (BioGRID) [PMID 33144569]; SLC27A2 (BioGRID) [PMID 33144569]; SLC2A1 (BioGRID) [PMID 33144569]; SLC30A7 (BioGRID) [PMID 33144569]; SLC35F6 (BioGRID) [PMID 33144569]; SLC38A2 (BioGRID) [PMID 33144569]; SLC39A1 (BioGRID) [PMID 33144569]; SLC3A2 (BioGRID) [PMID 33144569]; SLC49A4 (BioGRID) [PMID 33144569]; SLC7A5 (BioGRID) [PMID 33144569]; SMARCA4 (BioGRID) [PMID 33144569].
NPC1 interacts with SNRNP40 (BioGRID) [PMID 33144569]; SNRPA1 (BioGRID) [PMID 33144569]; SNRPE (BioGRID) [PMID 33144569]; SPCS2 (BioGRID) [PMID 33144569]; SPCS3 (BioGRID) [PMID 33144569]; SPG21 (BioGRID) [PMID 33144569]; SPNS1 (BioGRID) [PMID 33144569]; SPPL2B (BioGRID) [PMID 33961781]; SPRING1 (BioGRID) [PMID 33144569]; SRPRB (BioGRID) [PMID 33144569]; SSR1 (BioGRID) [PMID 33144569]; STARD3 (BioGRID) [PMID 33144569]; STAT3 (BioGRID) [PMID 33144569]; STEAP4 (BioGRID) [PMID 33144569]; STING1 (IntAct/BioGRID) [PMID 21903422]; STK11IP (BioGRID) [PMID 33144569]; STOM (BioGRID) [PMID 33144569]; STT3A (BioGRID) [PMID 33144569]; STT3B (BioGRID) [PMID 33144569]; STX12 (BioGRID) [PMID 33144569]; STX7 (BioGRID) [PMID 33144569]; STX8 (BioGRID) [PMID 33144569]; SYNGR2 (BioGRID) [PMID 33144569]; SYNPO (BioGRID) [PMID 33144569]; SYVN1 (BioGRID) [PMID 33144569].
NPC1 interacts with TAF12 (BioGRID) [PMID 35271311]; TBL2 (BioGRID) [PMID 33144569]; TCIRG1 (BioGRID) [PMID 33144569]; TGFBR1 (BioGRID) [PMID 33144569]; TGOLN2 (BioGRID) [PMID 35696571]; THEM6 (BioGRID) [PMID 33144569]; TLR3 (BioGRID) [PMID 33144569]; TM7SF3 (BioGRID) [PMID 33144569]; TMBIM1 (BioGRID) [PMID 33144569]; TMCO1 (BioGRID) [PMID 33144569]; TMED5 (BioGRID) [PMID 33144569]; TMED9 (BioGRID) [PMID 33144569]; TMEM106B (BioGRID) [PMID 33144569, 33545068]; TMEM184C (BioGRID) [PMID 33144569]; TMEM192 (BioGRID) [PMID 33144569, 33545068]; TMEM214 (BioGRID) [PMID 33144569]; TMEM30A (BioGRID) [PMID 33144569]; TMOD3 (BioGRID) [PMID 22939629, 33144569]; TMPO (BioGRID) [PMID 33144569]; TMPRSS12 (BioGRID) [PMID 33961781]; TMPRSS4 (BioGRID) [PMID 34709727]; TMX1 (BioGRID) [PMID 33144569]; TMX2 (BioGRID) [PMID 33144569]; TOP3B (BioGRID) [PMID 35748872]; TPCN1 (BioGRID) [PMID 33144569].
NPC1 interacts with TPCN2 (BioGRID) [PMID 33144569]; TPM1 (BioGRID) [PMID 33144569]; TPM4 (BioGRID) [PMID 33144569]; TPRA1 (IntAct/BioGRID) [PMID 28514442]; TRAM1 (BioGRID) [PMID 33144569]; TRIM27 (BioGRID) [PMID 33144569]; TRIM67 (BioGRID) [PMID 36215168]; TSG101 (BioGRID) [PMID 33144569]; UBAC2 (BioGRID) [PMID 33144569]; UBB (BioGRID) [PMID 33144569]; UBQLN1 (BioGRID) [PMID 33144569]; UGGT1 (BioGRID) [PMID 33144569]; UNC93B1 (BioGRID) [PMID 21903422]; VAMP7 (BioGRID) [PMID 33144569]; VAMP8 (BioGRID) [PMID 33144569]; VEGFB (BioGRID) [PMID 33961781]; VIPR1 (BioGRID) [PMID 33961781]; VIRMA (BioGRID) [PMID 29507755]; VPS4A (BioGRID) [PMID 16757520]; VTI1B (BioGRID) [PMID 33144569]; WBP2 (BioGRID) [PMID 33144569]; WLS (BioGRID) [PMID 33144569]; WWP1 (BioGRID) [PMID 31340145]; ZDHHC20 (BioGRID) [PMID 33144569].